Gene list: Thakker Donnai syndrome
Species: Homo sapiens
Database: Enrichr library Rare Diseases AutoRIF ARCHS4 Predictions
Set type: genes associated with a disease
Resource: https://amp.pharm.mssm.edu/geneshot/

Genes (200):
RPS10, PHB1, C19orf53, UQCRH, RPL12, TRIP6, SNRPF, NPM3, RPL36A, RPL37, RPL39, ANP32B, PES1, COX6B1, RPL41, RPL14, SLC25A6, MRPL37, COX7C, SRM, TRIM28, ALYREF, SNRPB, RPLP1, EIF5A,
MCM4, ZMYND19, MYBBP1A, EEF1B2, EEF1D, RPL38, RPS23, ELOB, LSM4, SNRPD2, RPL7A, PRPF19, PA2G4, NDUFS5, RPS11, APRT, RANBP1, MRPL11, RPL10, RPS12, RPL22, RPL31, MCM7, RPS14, TRMT112,
TOMM7, RPSA, FAU, RPL11, ECI1, U2AF2, ATP5MC2, RPS20, UBE2S, IPO4, CAD, MCM5, EDF1, DAZAP1, RPS7, EEF1A1, NACA, RPS17, RPS9, ATP5MF, MRTO4, RCC1, E2F1, RPL4, PRELID1,
RPL23, LMNB2, MYBL2, RCC2, RPS29, KIFC1, SNRPD3, TIMM13, RPL29, NDUFA11, RPS15, RPL17, HDGF, PKMYT1, RPL36AL, CDC25A, RPS8, TUFM, MRPL51, RPL9, RPL26, COX8A, DHFR, TMEM256, KHSRP,
SF3B5, RPS19, AURKAIP1, RPL35, C1QBP, RPS24, RPL13, MCM2, RPL36, RPS16, SHMT2, RPL35A, RPL23A, FEN1, PDCD2, RPL6, AHCY, RPL15, RPL34, PRMT1, LSM2, NOB1, MZT2B, RPL18, CCDC86,
PPP1R14B, EIF3B, PHB2, RPS28, EIF3K, RPL27A, POLD1, FBL, RPS6, HDAC1, RPL28, RPS2, RPL10A, PTBP1, RPS2P5, AK2, RPL32, RPL27, RNASEH2A, EIF3G, RPS27, ATP5MG, RPS4X, RPL18A, HNRNPAB,
VARS1, NDUFAF8, RPS27A, UBL5, RPL3P4, COX4I1, RPLP0, DHX37, NHP2, SSRP1, RPL8, TCOF1, RACK1, NME2, MRPL20, RPS26, IMPDH2, TMA7, RPL30, TOMM6, BTF3, MRPS34, RPS15A, NDUFS6, TOMM40,
RPS3, RPS25, PPIA, PPAN, HINT1, CDT1, SNRPC, CHCHD2, UBA52, RPS13, NME1, TCF3, MRPL12, TRAF4, RPL37A, THOP1, RPS18, GADD45GIP1, DDX54, ATAD3A, RPS5, RPL13A, RPLP2, EEF1G, SNRPA
